Set: coronary artery disease; diabetes mellitus, type 1; diabetic nephropathies
Species: Homo sapiens
Database: Harmonizome dataset GAD Gene-Disease Associations
Description: disease cluster belonging to disease group cardiovascular (Genetic Association Database)
Set type: disease
Association: gene-disease associations curated from genetic association studies
Measurement: genetic association by data aggregation from genome-wide association and other genetic association studies

Genes (8):
- MIA3 (MIA SH3 domain ER export factor 3)
- SEZ6L (seizure related 6 homolog like)
- SMAD3 (SMAD family member 3)
- APOC1 (apolipoprotein C1)
- MTHFD1L (methylenetetrahydrofolate dehydrogenase (NADP+ dependent) 1 like)
- PSRC1 (proline and serine rich coiled-coil 1)
- FMN2 (formin 2)
- CDH13 (cadherin 13)
